Organism: Homo sapiens
Source: Enrichr library DisGeNET
Set type: genes associated with a disease
Resource: https://www.disgenet.org

Genes (46):
ABCA1, AGL, AGPAT2, AKT2, ALMS1, APOC2, APOE, BSCL2, CAV1, CAVIN1, CIDEC, CYP7A1, DEAF1, FECH, FLII, FOS, GK, GPD1, GPIHBP1, IQSEC2, JAG1, LCAT, LEP, LEPR, LIPA,
LIPC, LIPE, LMF1, LMNA, NSMCE2, PHKA2, PHKG2, PLIN1, POLD1, PPARG, PPP1R3A, PRF1, PSMB8, RAI1, RSPO1, SLC25A13, SMPD1, STXBP2, TTPA, UNC13D, XRCC4

Set: Serum triglycerides raised
